ZBTB7C (zinc finger and BTB domain containing 7C)
Homo sapiens, ChEA3 tissue library, colon

Content: genes co-expressed with the factor in samples of this tissue

Co-expressed genes (300):
ITM2C, PRR15L, PLPP6, ALDH2, B3GNT8, C1orf210, ZNRF2, C9orf152, C8orf82, TMEM98, NXPE4, SQOR, NUDT16L2P, SUCLG1, TMEM171, PLPBP, ATP23, CCL15-CCL14, B3GNT6, PHGR1, GRHL2, GPR160, PRSS3, PPDPF, ATOH1,
SNORC, OGDH, ABHD14B, SMIM19, F8A3, RP11-255H23.2, RP11-77K12.1, CBLC, RNF5, CAAP1, MARCHF3, SLC39A11, DCAF6, RETREG3, CUX1, AC104532.2, CPT2, COG1, CHMP6, PCTP, NDUFA10, TMC4, GPR35, RDH5, FUT6,
AP3S2, USP30, RP11-80H5.5, RP11-20I23.3, TMEM72, MRPL34, SIDT1, COMMD7, NGEF, CCDC92B, HOXA3, SCAMP2, PIP4K2C, PIK3R2, PDSS2, BRME1, GAL3ST2, CRB3, REEP4, PRSS8, PRRG2, TRIM3, GSS, ZNF606, LGALS3,
RPH3AL, SLC51B, CEACAM7, STAM2, OXNAD1, ABHD11, SLC35A4, SGSM3, CEACAM1, AUP1, GPR39, SPIB, TDRD7, CAPN13, GLOD5, CXCL14, RAB2A, CPTP, TRIP4, MAP1LC3A, SIRT7, NDUFA7, TSPAN1, SMAP1, ENTPD5,
SMIM15, PDLIM1, DHRS11, FAM3D, ZCCHC10, BLOC1S4, ANO7, GALT, MKRN2OS, ZNF706, YIPF2, AIFM2, ATAT1, DHRS4, BBS1, C14orf119, LRRC24, BOLA3, TTC38, PIP5K1B, COA3, NDUFB10, MRPL43, RSBN1L, CRYL1,
PRXL2B, ATP6V0D1, PEX11B, OTUD7A, FCGRT, MCEE, CASP6, AC011513.3, CASZ1, LRRC26, RPP25L, RP11-371E8.4, TUSC1, TMED5, DHRS4L2, PROM1, TMEM134, ACOT8, PIN1, TMEM183A, MANSC1, GALNT8, DNAJC15, RNASE1, ISCA1,
AVPI1, NDUFC2-KCTD14, NHSL1, RP11-561C5.4, SH3BGRL3, WASH3P, STARD5, DBNDD2, ZNF282, NDUFS3, SYNJ2BP-COX16, ATP5PF, CST3, ABCC11, H2BC4, CCDC159, METAP1, TBC1D10A, NOL7, SLC25A3, KGD4, CTD-2105E13.6, IQSEC2, NPHP3-ACAD11, LXN,
TSTD1, DR1, ANKS4B, SLC29A3, POMK, ARF3, COPE, RP11-244H3.4, FAM162A, GNG5, NDUFA12, TMSB4XP4, MFSD8, NDUFA3, ATF1, ZNF576, NDUFB6, MTG1, NDUFB1, POLR2I, FKBP2, FSAF1, ST6GALNAC6, CDK2AP2, PEX16,
CKMT1B, FOLR2, BIN3, NMNAT3, LAMTOR1, OST4, IL10RB, ANKMY1, RP11-404P21.8, ATP5MJ, COX6C, BRK1, ANO7L1, FARS2, RBBP8NL, COPS5, BORCS8-MEF2B, RP4-613B23.5, ZNF226, NDUFB4, PKN2, H2AJ, SLC61A1, DCAKD, CEBPG,
SSH3, OTUB1, PGCKA1, C19orf67, ATP6AP1, SHD, ZFP64, KRT8, DHX16, CH507-9B2.1, UBE2L5, GCNT3, STK16, DSCAML1, TRPT1, MT1E, TMBIM4, STX5, MMP28, SELENBP1, FKBP1B, ISX, AC004980.7, TENT2, RP1-169K13.3,
C11orf86, CAMTA1, ZFPL1, TP53I13, MESP2, RNPC3, COX5B, BAK1, PEX14, ANG, BAD, RP5-874C20.8, CRYBA2, ACADM, OSGIN1, RNF146, GOLGA7, PYY, RABGGTA, POU4F2, SPA17, NIPAL1, FLYWCH2, ZNF232, FH,
H2BC7, EIF2B1, IP6K2, CYTH1, NELFE, RAB40B, LYPLA2, UMAD1, TMLHE, PARP3, PIGR, TMEM143, NEU4, RP11-849H4.2, TMEM176A, HSBP1L1, MIF4GD, ALDH3A2, SFXN5, YIPF1, TMEM120A, CDPF1, PFN1, CA12, KLF5
